microRNA set: UGGAUGG
Species: Homo sapiens
Database: miEAA, miRBase Seed family mature

microRNAs (1):
hsa-miR-432-3p
